DNAJC10
Homo sapiens, Enrichr library BioPlex 2017

Set type: proteins that physically interact with the named protein or belong to its complex
Resource: http://bioplex.hms.harvard.edu/

Genes (17):
NOTCH3, WAPL, LOC100134230, AKAP9, ITPRID2, FBLN5, LTBP4, GRN, PPARGC1B, MTMR4, PI4KB, TRAPPC13, LRP1B, LTBP3, N4BP2L2, MTMR3, LAMB2
